Organism: Rattus norvegicus
Source: Gene Ontology annotations
Aspect: molecular function
Evidence codes: IBA biological aspect of ancestor; IEA electronic annotation; ISO sequence orthology

Genes annotated directly (3):
- Slc25a36 (solute carrier family 25 member 36): enables, IEA; IBA; ISO
- Slc25a36l1: enables, IEA; IBA
- Slc25a33 (solute carrier family 25 member 33): enables, IEA; ISO

GO term: pyrimidine nucleotide transmembrane transporter activity
Enables the transfer of a pyrimidine nucleotide, any compound consisting of a pyrimidine nucleoside esterified with (ortho)phosphate, from one side of a membrane to the other.
Identifier: GO:0015218
Parent terms: is a nucleotide transmembrane transporter activity
